Mycoplasmopsis pulmonis UAB CTIP: curated Gene Ontology annotations
Source: UniProt-GOA
Evidence codes: IMP mutant phenotype; IPI physical interaction; ISS sequence or structural similarity

cytoplasm (cellular component, GO:0005737)
- dnaN (Beta sliding clamp): located in, ISS

glycerol kinase activity (molecular function, GO:0004370)
- glpK (Glycerol kinase): enables, ISS

protein binding (molecular function, GO:0005515)
- smc (Chromosome partition protein Smc): enables, IPI with UniProtKB:P40763, UniProtKB:P63000 PMID:24172987; enables, IPI with UniProtKB:P63000 PMID:24172987

glycerol metabolic process (biological process, GO:0006071)
- glpK: involved in, ISS

negative regulation of stress fiber assembly (biological process, GO:0051497)
- smc: involved in, IMP PMID:24172987

positive regulation of cell migration (biological process, GO:0030335)
- smc: involved in, IMP PMID:24172987

positive regulation of cell population proliferation (biological process, GO:0008284)
- smc: involved in, IMP PMID:24172987

positive regulation of filopodium assembly (biological process, GO:0051491)
- smc: involved in, IMP PMID:24172987

positive regulation of lamellipodium organization (biological process, GO:1902745)
- smc: involved in, IMP PMID:24172987

positive regulation of protein phosphorylation (biological process, GO:0001934)
- smc: involved in, IMP (has input UniProtKB:P40763) PMID:24172987
